Organism: Homo sapiens
Source: miEAA, miRTarBase mature

microRNAs (20):
hsa-miR-1343-3p, hsa-miR-149-5p, hsa-miR-221-5p, hsa-miR-24-3p, hsa-miR-3074-5p, hsa-miR-4284, hsa-miR-4693-5p, hsa-miR-4753-3p, hsa-miR-574-5p, hsa-miR-593-3p, hsa-miR-6783-3p, hsa-miR-6817-3p, hsa-miR-6818-3p, hsa-miR-6867-5p, hsa-miR-6873-3p, hsa-miR-6895-3p, hsa-miR-7110-3p, hsa-miR-7152-5p, hsa-miR-8073, hsa-miR-933

microRNA set: LRRTM2
